Organism: Homo sapiens
Source: DISEASES (Jensen lab), experiments channel; confidence from 1 to 5

Genes annotated directly: confidence 2, TIGA (45):
- ANO8 (anoctamin 8)
- PEX14 (peroxisomal biogenesis factor 14)
- ZAR1L (zygote arrest 1 like)
- CENPS (centromere protein S)
- OCEL1 (occludin/ELL domain containing 1)
- MYO9B (myosin IXB)
- SLC6A19 (solute carrier family 6 member 19)
- NR2F6 (nuclear receptor subfamily 2 group F member 6)
- PGD (phosphogluconate dehydrogenase)
- LGR6 (leucine rich repeat containing G protein-coupled receptor 6)
- ESR1 (estrogen receptor 1)
- CCDC91 (coiled-coil domain containing 91)
- SLC6A3 (solute carrier family 6 member 3)
- BRCA2 (BRCA2 DNA repair associated)
- PLVAP (plasmalemma vesicle associated protein)
- MRPL34 (mitochondrial ribosomal protein L34)
- RPGRIP1L (RPGRIP1 like)
- ABHD8 (abhydrolase domain containing 8)
- BABAM1 (BRISC and BRCA1 A complex member 1)
- USE1 (unconventional SNARE in the ER 1)
- DCPH1 (damage control phosphatase 1)
- CCDC170 (coiled-coil domain containing 170)
- USHBP1 (USH1 protein network component harmonin binding protein 1)
- UBE2T (ubiquitin conjugating enzyme E2 T)
- TERT (telomerase reverse transcriptase)
- GPR37L1 (G protein-coupled receptor 37 like 1)
- DFFA (DNA fragmentation factor subunit alpha)
- SYNE1 (spectrin repeat containing nuclear envelope protein 1)
- N4BP2L2 (NEDD4 binding protein 2 like 2)
- PTPN7 (protein tyrosine phosphatase non-receptor type 7)
- FRY (FRY microtubule binding protein)
- PTHLH (parathyroid hormone like hormone)
- CORT (cortistatin)
- DDA1 (DET1 and DDB1 associated 1)
- LRRN2 (leucine rich repeat neuronal 2)
- CLPTM1L (CLPTM1 like)
- PIK3C2B (phosphatidylinositol-4-phosphate 3-kinase catalytic subunit type 2 beta)
- FTO (FTO alpha-ketoglutarate dependent dioxygenase)
- ARL8A (ARF like GTPase 8A)
- TOX3 (TOX high mobility group box family member 3)
- GTPBP3 (GTP binding protein 3, mitochondrial)
- SLC6A18 (solute carrier family 6 member 18)
- ANKLE1 (ankyrin repeat and LEM domain containing 1)
- N4BP2L1 (NEDD4 binding protein 2 like 1)
- MDM4 (MDM4 regulator of p53)

Genes annotated directly: confidence 1, TIGA (48):
- FAM91A1 (family with sequence similarity 91 member A1)
- KLHL38 (kelch like family member 38)
- LYPD5 (LY6/PLAUR domain containing 5)
- AHCY (adenosylhomocysteinase)
- POGLUT3 (protein O-glucosyltransferase 3)
- TRMT61B (tRNA methyltransferase 61B)
- SGSM3 (small G protein signaling modulator 3)
- ZNF283 (zinc finger protein 283)
- PPP1CB (protein phosphatase 1 catalytic subunit beta)
- OSR1 (odd-skipped related transcription factor 1)
- EXPH5 (exophilin 5)
- OR4F21 (olfactory receptor family 4 subfamily F member 21)
- TCF7L2 (transcription factor 7 like 2)
- NCEH1 (neutral cholesterol ester hydrolase 1)
- SPDYA (speedy/RINGO cell cycle regulator family member A)
- L3MBTL3 (L3MBTL histone methyl-lysine binding protein 3)
- EIF2S2 (eukaryotic translation initiation factor 2 subunit beta)
- CCDC194 (coiled-coil domain containing 194)
- MRTFA (myocardin related transcription factor A)
- EBF1 (EBF transcription factor 1)
- SMG9 (SMG9 nonsense mediated mRNA decay factor)
- ADCY9 (adenylate cyclase 9)
- SRL (sarcalumenin)
- RALY (RALY heterogeneous nuclear ribonucleoprotein)
- KCNH7 (potassium voltage-gated channel subfamily H member 7)
- NT5C1B (5'-nucleotidase, cytosolic IB)
- C11orf65 (chromosome 11 open reading frame 65)
- KCNN4 (potassium calcium-activated channel subfamily N member 4)
- SAMD3 (sterile alpha motif domain containing 3)
- ZNF596 (zinc finger protein 596)
- IRGC (immunity related GTPase cinema)
- USP44 (ubiquitin specific peptidase 44)
- RAD51B (RAD51 paralog B)
- TNFSF10 (TNF superfamily member 10)
- KCNU1 (potassium calcium-activated channel subfamily U member 1)
- DDX52 (DExD-box helicase 52)
- ANXA13 (annexin A13)
- NTN4 (netrin 4)
- FEZ1 (fasciculation and elongation protein zeta 1)
- WDR43 (WD repeat domain 43)
- ASIP (agouti signaling protein)
- TOGARAM2 (TOG array regulator of axonemal microtubules 2)
- HNF1B (HNF1 homeobox B)
- ZNF404 (zinc finger protein 404)
- PKNOX2 (PBX/knotted 1 homeobox 2)
- ADSL (adenylosuccinate lyase)
- ZNF365 (zinc finger protein 365)
- TMEM244 (transmembrane protein 244)

Term: estrogen receptor-negative breast cancer
A hormone receptor-negative breast cancer that is characterized by the absence of estrogen receptors.
Identifier: DOID:0060076
Parent terms: is a hormone receptor-negative breast cancer
